Organism: Macaca mulatta
Source: Gene Ontology annotations
Aspect: cellular component
Evidence codes: IBA biological aspect of ancestor; IEA electronic annotation

Genes annotated directly (1):
- UGT3A2 (UDP glycosyltransferase family 3 member A2): part of, IBA

Genes annotated directly: part of, IEA (5):
EXT1 EXT2 HAS2 HAS3 UGT3A1

GO term: UDP-N-acetylglucosamine transferase complex
A multienzyme, heterooligomeric complex involved in dolichyl-linked oligosaccharide synthesis. In yeast the complex is composed of Alg7p, which catalyzes the first step (GlcNAc1-PP-Dol from dolichol-phosphate and UDP-GlcNAc), and Alg13p plus Alg14p, the catalytic and anchoring subunits respectively, which together catalyze the second step (GlcNAc2-PP-dolichol from GlcNAc1-PP-Dol and UDP-GlcNAc) of dolichyl-linked oligosaccharide synthesis.
Identifier: GO:0043541
Parent terms: is a transferase complex, transferring phosphorus-containing groups; is a membrane protein complex; is a endoplasmic reticulum protein-containing complex; part of endoplasmic reticulum membrane
